Organism: Mus musculus (genes given as human orthologs)
Source: Harmonizome dataset MPO Gene-Phenotype Associations
Set type: phenotype
Association: gene-phenotype associations from phenotyping studies of knockout mice
Measurement: association by various assays depending on phenotype

Genes (214):
PHEX, HPN, NGFR, RPL38, FSCN2, EPS8L2, CASP3, GATA3, TRIOBP, LARGE1, LHFPL2, TRAM2, GFI1, LRIG2, COL11A2, PITPNM1, NOG, SLC12A7, CEACAM16, POU3F4, SLC1A3, CSF1, BARHL1, FAM107B, USH1G,
BMP4, ILDR1, SLC12A2, SLITRK6, ATP2B2, SLC4A7, NPR3, LRRC4, PAX8, LRIG1, SLC4A11, RGN, CDH23, SLC26A5, PHF20, FOXN1, DLX1, EPS8L1, COCH, DUSP6, ZEB1, SOD1, AQP4, LOC102723475, ARSA,
GRID1, COL4A4, ATP6V0A4, OTOG, PMP22, ATP8B1, SPNS2, SPRY2, AGTPBP1, MYH9, GJC3, SPTBN4, SYNE4, KLHL18, GIPC3, SH3PXD2B, CACNA1D, ALMS1, TCF4, CLIC5, ACSL4, MYO15A, TMPRSS3, SIRT1, TRPV4,
SLC26A4, PIAS2, GJB6, LRTOMT, APOE, LMX1A, IRS1, S1PR2, ISL1, DUOX2, MCPH1, POU4F3, LRP2, THRB, HOXB2, AGAP1, MBP, IL17RD, MITF, GRXCR1, KLC2, LAMA2, PEX3, KCNQ4, OGFOD3,
OTOF, ESPN, USH1C, TPO, FGF3, SYNJ2, CACNG2, HCN2, AP3B2, MYO7A, NOTCH3, AFF3, PRKRA, ASIC3, GPX1, CA8, TSHR, CDKN2D, PSAP, NTNG2, FAS, NPTN, FBXO2, KCNA10, ATOH1,
GRID2, COL9A1, POLG, RERE, MMP14, TNFRSF11B, CLDN11, ESR2, ZNF24, MSRB3, CLDN9, GABRB2, METTL24, CS, NIPBL, CDKN1B, TUB, LOXHD1, PJVK, DMD, LHFPL5, GABRB3, CLDN14, TBX1, FGF20,
BSN, PDZD7, KCNQ1, UCN, ELMOD1, PCDH15, ACAN, MYO6, SLC25A21, IGF1, ARSB, ADGRV1, MED11, IDUA, MPV17, CLEC16A, EYA1, SOBP, FGFR3, SIX1, CHD7, FGFR1, GABRA5, RDX, AP3D1,
SRRM4, SUN1, ADGRB1, TGIF1, ACTG1, KCNJ10, EYA4, NDP, WHRN, MARVELD2, ALG10, SCARB2, COL4A3, NOS1AP, SALL1, KIT, MCOLN3, FZD4, COL11A1, CYS1, SLC19A2, CHRNA9, SCN8A, TMC1, CYP19A1,
CALCB, CIB2, WDTC1, ATP8A2, DNM1, TRPA1, TECTA, CLRN1, SLC17A8, CCDC33, CPLX1, ZCCHC14, ABHD12, NAGLU

Set: abnormal auditory brainstem response
anomaly in the electrical activity generated in the ascending auditory system in response to short tone bursts; may be used to evaluate sensorineural hearing function; measurements may include the amplitude (the number of neurons firing), latency (the speed of transmission), interpeak latency (the time between peaks), interaural latency (the difference in wave V latency between ears) and threshold (Mammalian Phenotype Ontology, MP_0004738)
Link: http://www.informatics.jax.org/searches/Phat.cgi?id=MP:0004738
